Signature: StemCell_Manalo05_108genes
Species: Homo sapiens
Database: GeneSigDB
Description: Table 2. Selected genes repressed by both hypoxia and AdCA5
Tissue: Stem Cell
Study organism: Human
Platform: affy_U133A
Source paper: PMID 15374877, Table21

Genes (81):
ATIC, BARD1, BOP1, BRCA1, CCNE1, CCNE2, CCNF, CDC6, CDC7, CDK1, CHAF1A, CTPS1, DDX11, DDX18, DDX21, DDX23, DHX35, ELK1, GTPBP4, HNRNPDL, ID1, ILF3, MAD2L1, MAZ, MCM10,
MCM2, MCM3, MCM4, MCM5, MCM6, MFN2, MFSD11, MLLT10, MPHOSPH9, MRPL40, MRPL46, MRPS12, NEK4, NOLC1, ORC6, PA2G4, PARP1, PARP2, POLD2, POLE2, POLG, POLR3G, POLR3K, PPARD, PRC1,
PRPS1, PSMA8, PSMD11, PSME3, PSME4, RB1, RFC2, RFC3, RFC5, RPL39, RPP30, RPP40, RRM1, RRM2, RRP9, RRS1, SKP2, SNAPC5, SNRPA1, SNRPD1, SNRPD3, TFAM, TRIP13, TSFM, UBE2S,
UCHL5, UMPS, USP1, USP39, ZNF500, ZWINT
